Organism: Homo sapiens
Source: Harmonizome dataset GeneRIF Biological Term Annotations
Set type: biological term
Association: gene-biological term associations from literature-supported statements describing functions of genes
Measurement: association by literature curation

Genes (263):
MECP2, GDF15, KIF1B, CCR8, RAG2, PTP4A3, SNAPIN, KAT2A, SLC8A1, ITGAV, GJD2, PLD2, SMAD2, NES, RANBP2, SELENOS, KMT2A, ERBB2, FOXA2, IL2, PMEL, TERF2IP, PLA2G6, ABL1, NPC1L1,
CCNT1, PLCB1, RAD51D, CETP, ANXA6, ABI1, SNCA, ADAM33, CXCL1, CBX1, FGFR2, KAT6A, BRAF, CELF1, SMAD3, E2F1, IL6R, SUMO2, KCNH2, H1-4, CAPN10, CEACAM5, HMGB1, TP63, CACNA1A,
ASF1A, FMR1, EXOC1, LPXN, DYSF, PLN, RNF31, CCL2, TTR, SORBS1, ANGPTL8, CD4, PROM1, APOC1, BMI1, ABCG2, MBD3, PON2, BECN1, NKRF, ATP2B4, H2AX, MIR21, HBA1, MIR143,
KIF3A, WRAP53, FOXG1, KLF2, KTN1, SMAD1, ABCB1, ITGA6, FOXP3, CCN1, EZR, FOXL2, HES6, IL15, PLCB2, ITGAL, TCF7L2, AKT1, VCAM1, KRT5, SLK, PSEN1, STIM1, DICER1, MGLL,
HBA2, EPB41L2, MYC, APP, H1-2, PAX6, FBXO25, PML, ADAM17, HIF1A, RBSN, PON1, CGB7, MAFA, CTCF, STK10, EGFR, VEGFA, KRAS, PSEN2, TP73, AR, SUMO1, PLCB4, EPCAM,
IKZF2, ABCB9, NSD2, PDGFRA, CAV1, THY1, BHLHA15, CD1D, SORBS3, TRIM32, FOXA1, ASTN2, VEGFC, TMX1, SIRT6, KMT2D, OTX2, TRIM63, CD19, MGARP, ALDH1A1, WNT5A, E2F4, TAS2R38, TMX2,
CXCL8, MEF2C, ENTPD1, ZNF423, MBD2, COL4A1, IFNG, NOTCH1, INPP5K, MACROH2A1, FBXO32, TNFSF15, CXCR4, LGALS3BP, CREB1, STAT3, TRIM72, CXCR1, SETDB1, APC, MIR126, SNRPE, SUMO3, CD44, PDX1,
ARHGEF40, CFH, KAT6B, H3-4, CXCL12, BCR, CCR5, TP53, MLLT3, FCGR1A, TGFB1, RAF1, BATF, ESR1, KCNV2, ETS1, ATXN7, ICAM1, IL6, PTPRC, ITGB1, FANCC, IL9, GNL3, ICAM3,
HDAC9, MIR145, TNFRSF4, PPP1R14C, MMP14, TFRC, SLC2A4, LAMP1, RB1, TLR4, MIR34A, ADAP1, PLCB3, CRIPTO, NHERF2, BAX, POU5F1, TREM2, MITF, PEA15, PIN1, LIMK1, OXTR, MRPL46, IRF7,
DTNBP1, GNLY, NR2E1, CYCS, RHEB, ANXA1, PLA2G7, TERT, MUTYH, TFAP2A, ADGRE5, TPI1, SLCO1C1, ATF6, CCNE2, SIRPG, SP1, NEUROD1, SS18, IL17A, IFIT2, CD47, IL22, ITGA2, HMOX1,
PTGDR2, CCL3L1, MIR155, IRF1, IL2RA, CLDN2, H2AZ1, DISC1, MED1, CD38, HNF1A, LMTK2, BMP7

Gene set: enriched
